Transcription factor: Cebpz (CCAAT/enhancer binding protein zeta)
Species: Mus musculus
Database: DoRothEA, low-confidence levels D and E
Confidence scale: A (highest, curated) to E (lowest, predicted from motifs or co-expression)

Confidence D, negative mode of regulation (2):
- Col11a1 (collagen, type XI, alpha 1)
- Mlh1 (mutL homolog 1)

Confidence D, positive mode of regulation (314):
Abca7, Abcb8, Abhd2, Acap2, Acot8, Actb, Actg1, Actr1a, Agpat1, Ak2, Akap8, Akap8l, Akt1s1, Aktip, Alkbh6, Alkbh7, Anapc15, Anapc15-ps, Anapc5, Ankhd1, Ankrd16, Ankrd39, Ankrd54, Ankzf1, Anp32e,
Ap2a1, Ap4b1, Apc, Asf1b, Atg9a, Atp5f1b, Atp5if1, Atp5mf, Atp5mk, Atp5pd, Atp6ap2, Babam1, Baz1b, BC025920, Bcas3, Bcl2l1, Bpgm, Btd, Camta1, Canx, Cbx5, Ccdc159, Ccdc61, Cct7, Cdca3,
Cdk2ap2, Cenpa, Cep131, Cggbp1, Chd8, Cic, Cks1b, Cnot3, Col1a2, Cope, Copz1, Cramp1, Crot, Cryzl1, Ctbs, Ctns, Cyb5a, Cyth2, Dapk3, Dcaf11, Dcaf15, Dcaf7, Dclre1b, Dctn4, Dcun1d4,
Ddost, Ddx39a, Ddx49, Dnajb5, Dnal4, Dnm2, Drc10, Drc3, Ehbp1, Eif2ak3, Eif4a1, Elmo2, Emc9, Ensa, Evi5l, Fam117a, Fam161a, Fbh1, Fbrs, Fbxo24, Fbxo8, Flad1, Foxk2, Frmd5, Fryl,
G3bp1, Gatad2a, Gatad2b, Gbf1, Get3, Glrx5, Golgb1, Golph3l, Gpr108, Grk6, Gtf3c5, Gtpbp1, Gtpbp6, Gzmb, Gzmc, Hacl1, Hbp1, Hdac11, Hdac4, Hint2, Hmgcs1, Hnrnpa1, Hnrnpc, Hnrnpl, Hnrnpul1,
Homez, Hras, Hspb6, Incenp, Ing1, Inpp5b, Isoc2a, Isoc2b, Jup, Kat6b, Kat7, Katnb1, Kctd2, Kdm4a, Kdm4b, Khsrp, Klhl24, Kmt5c, Kpnb1, Lca5, Leng1, Lin37, Lman2, Lmbr1l, Lrch4,
Maco1, Maf1, Magi3, Map3k11, Map3k3, Maskbp3, Mcm7, Med19, Med29, Mettl13, Miip, Mir142, Mmab, Mon1b, Mpv17l2, Mrpl18, Mrpl4, Mrtfa, Msantd4, Msmo1, Mtmr12, Mtmr4, Mtor, Mvk, Mxd1,
Myh10, Mylpf, Naif1, Ndufaf8, Ndufs8, Nemp1, Nf2, Nfatc2ip, Nfe2l1, Nfyc, Ngdn, Nlk, Nrl, Nubp2, Nudt21, Numb, Ogfod1, Opa3, Ormdl2, Osbp, Osbpl2, Paf1, Paip2b, Pank2, Pcf11,
Pclaf, Pcyox1l, Pdcd11, Pdxp, Pex13, Pex16, Phtf2, Pnkp, Ppm1b, Ppp1r3f, Ppp2r1a, Ppp6r3, Pradc1, Prkaca, Prmt1, Proser3, Prpf31, Prr11, Ptcd1, Pwwp2a, R3hdm1, Rab11b, Rab3a, Rab3d, Rab40c,
Rab4b, Rab5b, Rbm15, Rbm42, Rcc1, Rfx1, Rfx2, Rnf5, Rpgr, Rpl18a, Sarnp, Sec11a, Sertad2, Sfpq, Sharpin, Shc1, Sin3a, Ska2, Slc25a28, Slc25a42, Slc2a8, Slc39a1, Slc39a3, Smim7, Sod2,
Sox9, Sp1, Sp2, Spag7, Spc24, Spg7, Spsb3, Sptlc2, Stip1, Stk11, Stt3a, Stx5a, Sun2, Swsap1, Tango2, Tcerg1, Tcf19, Tcf3, Tdrkh, Tepsin, Thbs1, Tmem160, Tmem205, Tmem60, Tmx2,
Tnrc6b, Tom1, Tom1l2, Tomm40, Tomm40l, Top2a, Tpcn1, Traf2, Trim45, Trip10, Tubb4b, Ubald2, Ubp1, Usf3, Vbp1, Vcp, Wbp1, Wbp1l, Wdr37, Xrcc3, Yif1a, Zbtb20, Zbtb3, Zbtb5, Zfp143,
Zfp324, Zfp574, Zfp654, Zfp687, Zfp691, Zfp78, Zfy1, Zfy2, Zfyve21, Zmym2, Zranb3, Zscan20, Zswim3, Zswim4
